Organism: Canis lupus familiaris
Source: Gene Ontology annotations
Aspect: molecular function
Evidence codes: IBA biological aspect of ancestor; IEA electronic annotation

Genes annotated directly (1):
- MOGS (mannosyl-oligosaccharide glucosidase): enables, IEA; IBA

GO term: Glc3Man9GlcNAc2 oligosaccharide glucosidase activity
Catalysis of the exohydrolysis of the non-reducing terminal glucose residue in the mannosyl-oligosaccharide Glc(3)Man(9)GlcNAc(2).
Identifier: GO:0004573
Synonyms: mannosyl-oligosaccharide glucosidase (processing A-glucosidase I) activity; trimming glucosidase I
Parent terms: is a alpha-glucosidase activity
